GO term: positive regulation of integrin activation
Species: Rattus norvegicus
Database: Gene Ontology annotations
Description: Any process that activates or increases the frequency, rate, or extent of integrin activation.
Identifier: GO:0033625
Synonyms: positive regulation of integrin complex activation
Parent terms: is a positive regulation of protein-containing complex assembly; is a regulation of integrin activation
Regulates: positively regulates integrin activation
Child terms with annotated genes: positive regulation of integrin activation by cell surface receptor linked signal transduction (2)
Aspect: biological process
Evidence codes: IEA electronic annotation; IMP mutant phenotype; ISO sequence orthology; ISS sequence or structural similarity

Genes annotated directly (6):
- Piezo1 (piezo-type mechanosensitive ion channel component 1): involved in, ISS; ISO
- Rap1b (RAP1B, member of RAS oncogene family): involved in, ISO
- Cxcl13 (C-X-C motif chemokine ligand 13): involved in, ISO
- Cd24 (CD24 molecule): acts upstream of or within, ISO
- Skap1 (src kinase associated phosphoprotein 1): involved in, ISO
- Pcsk5 (proprotein convertase subtilisin/kexin type 5): involved in, IMP PMID:14970114

Genes annotated directly: involved in, IEA; ISO (4):
Fermt1, Rasip1, Plek, Fermt2

Further genes annotated to more specific terms (2):
Cdh17, P2ry12
